Organism: Homo sapiens
Source: CellMarker 2.0
Tissue: Esophagus
Condition: Esophageal Squamous Cell Carcinoma

Marker genes (1):
- PDPN (podoplanin): review (PMID 30734283)

Cell type: Cancer-associated fibroblast, Esophagus, Esophageal Squamous Cell Carcinoma
Papers: In search of definitions: Cancer‐associated fibroblasts and their markers. International journal of cancer 2019 (PMID 30734283)
